Relations of Homo sapiens SNORD21 in curated interaction databases, through Pathway Commons

SNORD21 interacts with RNA18S5 (IntAct) [PMID 27184079]; RNU1-1 (IntAct) [PMID 27184079]; SHMT2 (BioGRID) [PMID 22658674].